LINC02620
Homo sapiens, Enrichr library lncHUB lncRNA Co-Expression

Set type: genes whose expression correlates most with the named gene across public RNA-seq samples
Resource: https://amp.pharm.mssm.edu/lnchub/

Genes (100):
AGL ALX1 AP1S2 ARSG ATP6V1C1 AZIN1 BAMBI C10orf90 CABLES1 CCT3 CDK2 CEP15 CIB3 CLCN7 COG2 CPNE3 CTPS2 DAP3 EFHD1 EPRS1 FAHD2B GALNT6 GATA3 GFRA1 GGPS1
GLI3 GNAT3 GPR137B GPR143 GRINA GRPR HOXC10 HOXC11 HOXC13 IARS2 IL20 INTS7 IRX5 KNOP1 LMX1B LZTS1 METTL18 MIMS2 MITF MLANA MLPH MREG MYEF2 NDUFAF6 NUP133
NVL OTUD7B PARN PAX3 PDCD4 PIK3R3 PLEKHF2 PLXNC1 PMEL PRAME PRLR PSEN2 RABIF RARA RBBP5 RGS20 RRP15 SAYSD1 SCYL3 SDCBP SERTAD4 SH3BGRL SLC24A5 SLC35D4 SLC39A11
SOX10 ST6GALNAC2 ST8SIA6 STMND1 SYAP1 TBC1D16 TFAP2A TFAP2B TIMM17A TMEM268 TPD52 TRIM3 TRPM1 TRPS1 TSPAN10 TYW2 UBR5 VIRMA WASHC5 WDR26 XBP1 ZBTB9 ZNF239 ZNF623 ZNF707
